# protein histidine kinase activity

Organism: Rattus norvegicus
Source: Gene Ontology annotations
Aspect: molecular function
Evidence codes: IDA direct assay; IEA electronic annotation; ISO sequence orthology; ISS sequence or structural similarity

Catalysis of the reaction: ATP + protein L-histidine = ADP + protein phospho-L-histidine.

Genes annotated directly (2):
- Nme1 (NME/NM23 nucleoside diphosphate kinase 1): enables, IDA PMID:7665595; IEA; ISO
- Nme2 (NME/NM23 nucleoside diphosphate kinase 2): enables, IEA; ISS; ISO

Identifier: GO:0004673
Synonyms: histidine kinase activity; protein-histidine kinase activity
Parent terms: is a protein kinase activity; is a phosphotransferase activity, nitrogenous group as acceptor
